# clonidine

Organism: Homo sapiens
Source: DSigDB
Evidence: approved drug, ChEMBL activity

Targets (4):
- CYP2D6 (cytochrome P450 family 2 subfamily D member 6 (gene/pseudogene)): AC50 10000.0 nM; Potency 10000.0 nM
- CYP2C9 (cytochrome P450 family 2 subfamily C member 9): Potency 7943.3 nM; AC50 7943.28 nM
- ADRA2A (adrenoceptor alpha 2A)
- CYP2C19 (cytochrome P450 family 2 subfamily C member 19): AC50 5011.87 nM; Potency 5011.9 nM
